# eukaryotic translation initiation factor 2 complex

Organism: Aspergillus nidulans FGSC A4
Source: Gene Ontology annotations
Aspect: cellular component
Evidence codes: IBA biological aspect of ancestor; IEA electronic annotation

Complex of three heterogeneous polypeptide chains, that form a ternary complex with initiator methionyl-tRNA and GTP. This ternary complex binds to free 40S subunit, which subsequently binds the 5' end of mRNA.

Genes annotated directly (4):
- ANIA_02992 (translation initiation factor eIF2 subunit beta): part of, IBA
- ANIA_04470 (translation initiation factor eIF2 subunit gamma): part of, IBA
- ANIA_02775 (translation initiation factor 2A): part of, IBA; IEA
- ANIA_03156 (translation initiation factor eIF2 subunit alpha): part of, IBA; IEA

Identifier: GO:0005850
Synonyms: eIF-2; eIF2
Parent terms: is a protein-containing complex; part of cytoplasm
